Gene class: Elevated expression in Alveolar cell types (cell type (protein)) (part 1 of 2)
Species: Homo sapiens
Database: Human Protein Atlas

Genes (657):
- TCIRG1: (group enriched, 58172770.5 Intensity)
- IGHV1-2: (cell type enhanced, 954424.4 Intensity)
- DBH: (cell type enhanced, 1745692.2 Intensity)
- KANSL2: (cell type enhanced, 1139392.0 Intensity)
- UNC93B1: (cell type enhanced, 1807232.4 Intensity)
- SUSD2: (cell type enhanced, 37671977.8 Intensity)
- SYDE2: (group enriched, 1981986.9 Intensity)
- FCGR1A: (group enriched, 509653.8 Intensity)
- SERPINA11: (group enriched, 850035.4 Intensity)
- PLA2G4F: (group enriched, 21618412.8 Intensity)
- EDNRB: (group enriched, 305515.8 Intensity)
- GALNT12: (cell type enhanced, 2082731.6 Intensity)
- ICAM4: (cell type enriched, 6901.1 Intensity)
- B3GNT8: (group enriched, 1495988.3 Intensity)
- EPB42: (cell type enhanced, 108546675.3 Intensity)
- ZBTB10: (cell type enhanced, 2087251.6 Intensity)
- BTN3A1: (cell type enriched, 12389968.6 Intensity)
- EPHB4: (cell type enhanced, 1916078.9 Intensity)
- KCNK2 (potassium two pore domain channel subfamily K member 2): (group enriched, 69072.1 Intensity)
- IGHV5-51: (cell type enriched, 4350814.6 Intensity)
- LRRC38: (group enriched, 245120.5 Intensity)
- FBXW2: (cell type enhanced, 435485.0 Intensity)
- HMG20B: (group enriched, 302291.9 Intensity)
- SLC6A4: (cell type enriched, 426384.6 Intensity)
- SPHK1: (group enriched, 57606.3 Intensity)
- GJA5: (group enriched, 628141.5 Intensity)
- MTSS1: (cell type enhanced, 2684659.2 Intensity)
- TRIM58: (group enriched, 1056164.6 Intensity)
- HHIP: (cell type enriched, 157903.9 Intensity)
- C20orf173: (cell type enriched, 1689854.3 Intensity)
- TBC1D2: (cell type enhanced, 4741015.3 Intensity)
- FHOD1: (cell type enhanced, 24601460.6 Intensity)
- APOB: (cell type enhanced, 345778716.5 Intensity)
- OSTM1: (cell type enhanced, 323396.9 Intensity)
- CCRL2: (cell type enriched, 614276.4 Intensity)
- APOC2: (cell type enhanced, 13387621.9 Intensity)
- ESRP2: (cell type enhanced, 6081214.0 Intensity)
- HLA-DPB1: (cell type enhanced, 61101797.1 Intensity)
- MYLK3: (cell type enhanced, 18891415.9 Intensity)
- TGFBR2: (cell type enhanced, 1668045.3 Intensity)
- PILRA: (group enriched, 1219654.6 Intensity)
- SERPINA3: (cell type enriched, 417043068.0 Intensity)
- CAVIN2: (group enriched, 302581388.0 Intensity)
- CD74: (group enriched, 26932702.4 Intensity)
- ADAM9: (group enriched, 783207.1 Intensity)
- CFB: (cell type enhanced, 144869193.0 Intensity)
- GYPA: (cell type enriched, 174638.0 Intensity)
- ARHGEF26: (cell type enhanced, 2717918.3 Intensity)
- CTLA4 (cytotoxic T-lymphocyte associated protein 4): (cell type enriched, 150488.5 Intensity)
- LRRK2: (cell type enriched, 63041579.8 Intensity)
- IGKJ1: (group enriched, 750882.4 Intensity)
- MSR1 (macrophage scavenger receptor 1): (cell type enriched, 3369394.3 Intensity)
- SLCO2A1 (solute carrier organic anion transporter family member 2A1): (group enriched, 1887532.1 Intensity)
- VEGFD (vascular endothelial growth factor D): (cell type enriched, 43400.4 Intensity)
- TEX13C: (cell type enriched, 39301.4 Intensity)
- ASB13 (ankyrin repeat and SOCS box containing 13): (cell type enriched, 70371.9 Intensity)
- FMNL1: (group enriched, 11521238.5 Intensity)
- HSPA12B: (group enriched, 23405376.8 Intensity)
- GNG11: (cell type enhanced, 1276351.3 Intensity)
- INMT: (cell type enriched, 17983660.6 Intensity)
- C4BPA: (cell type enriched, 272526026.2 Intensity)
- IL21: (cell type enhanced, 6043605.5 Intensity)
- ST6GALNAC4: (group enriched, 687993.9 Intensity)
- CEP120: (group enriched, 9257600.7 Intensity)
- PCDHB2: (group enriched, 648819.0 Intensity)
- ITIH2: (cell type enhanced, 179277291.6 Intensity)
- AGER: (cell type enriched, 293543524.4 Intensity)
- SLC30A7: (cell type enhanced, 1567711.4 Intensity)
- CLEC16A (C-type lectin domain containing 16A): (group enriched, 2304151.4 Intensity)
- RASIP1: (cell type enhanced, 16729061.4 Intensity)
- PDCL2: (group enriched, 543189.5 Intensity)
- IGKV3-7 (immunoglobulin kappa variable 3-7 (non-functional)): (cell type enriched, 80321319.1 Intensity)
- CTSH: (cell type enriched, 78297290.0 Intensity)
- GLE1: (cell type enhanced, 2281274.6 Intensity)
- NKX2-1: (cell type enriched, 7815388.4 Intensity)
- KIF26B: (group enriched, 1791796.1 Intensity)
- DAPK2: (cell type enhanced, 1845425.5 Intensity)
- C16orf89 (chromosome 16 open reading frame 89): (group enriched, 1984203.5 Intensity)
- KCNN4: (cell type enriched, 534678.0 Intensity)
- F11R: (group enriched, 17767357.5 Intensity)
- DPPA4 (developmental pluripotency associated 4): (cell type enriched, 71141.8 Intensity)
- NIBAN2: (cell type enhanced, 96350778.3 Intensity)
- CLN3: (cell type enriched, 707180.8 Intensity)
- HBD: (cell type enhanced, 2120992285.5 Intensity)
- CA1: (cell type enhanced, 1708232751.7 Intensity)
- C6 (complement C6): (cell type enhanced, 27745708.2 Intensity)
- CACNA2D2: (cell type enhanced, 24159660.4 Intensity)
- SLC38A10: (cell type enhanced, 6585715.3 Intensity)
- MITF: (cell type enhanced, 1845438.5 Intensity)
- F5: (cell type enhanced, 3601785.2 Intensity)
- KAT7 (lysine acetyltransferase 7): (cell type enhanced, 5095459.5 Intensity)
- DUOXA1: (group enriched, 551199.2 Intensity)
- WNT9A: (cell type enriched, 251255.9 Intensity)
- PECAM1: (cell type enhanced, 46264828.6 Intensity)
- SDC4: (cell type enhanced, 1414760.9 Intensity)
- LAMC2: (cell type enriched, 88691573.6 Intensity)
- PLCB2 (phospholipase C beta 2): (group enriched, 1057921.6 Intensity)
- MAOA: (cell type enhanced, 355796198.5 Intensity)
- MATCAP1: (group enriched, 3477938.6 Intensity)
- DDI2: (cell type enhanced, 18948412.9 Intensity)
- JCHAIN: (cell type enhanced, 42418257.2 Intensity)
- LIMD1: (cell type enhanced, 14627869.3 Intensity)
- DMWD: (cell type enhanced, 1205880.9 Intensity)
- SPEM2: (cell type enriched, 222624.6 Intensity)
- RPL36A (ribosomal protein L36a): (cell type enhanced, 67458096.5 Intensity)
- ACSS3: (group enriched, 49394391.1 Intensity)
- IGLV3-9: (cell type enhanced, 9721217.7 Intensity)
- THBD: (group enriched, 1774116.9 Intensity)
- RHAG (Rh associated glycoprotein): (cell type enhanced, 1553211.4 Intensity)
- SLC2A6: (group enriched, 4115755.8 Intensity)
- IGHG2: (cell type enhanced, 113362869.1 Intensity)
- ANGPT2: (cell type enriched, 362069.5 Intensity)
- TREM1: (cell type enriched, 226955.0 Intensity)
- TMEM63A: (cell type enhanced, 9641772.6 Intensity)
- SLC35C1: (group enriched, 1992584.5 Intensity)
- PTCD1: (cell type enhanced, 4665700.2 Intensity)
- MMRN2: (group enriched, 10674384.0 Intensity)
- TMEM53: (cell type enhanced, 1067256.4 Intensity)
- ZNF316 (zinc finger protein 316): (cell type enhanced, 941337.7 Intensity)
- SPOCK2: (cell type enhanced, 2317220.5 Intensity)
- CYBRD1: (cell type enhanced, 11948639.2 Intensity)
- CLK3 (CDC like kinase 3): (cell type enhanced, 11985970.0 Intensity)
- DIPK2A: (cell type enhanced, 2323789.0 Intensity)
- IGKV6-21: (cell type enhanced, 1141443.8 Intensity)
- EHBP1: (cell type enhanced, 3925622.1 Intensity)
- CLIC5: (group enriched, 53916933.1 Intensity)
- ABCA3: (cell type enriched, 317303474.5 Intensity)
- MTCL2: (cell type enhanced, 6274578.2 Intensity)
- IGKV2D-30 (immunoglobulin kappa variable 2D-30): (group enriched, 21547.6 Intensity)
- CFH: (cell type enhanced, 93463697.4 Intensity)
- GLOD5: (group enriched, 1553555.1 Intensity)
- MREG: (cell type enhanced, 222231.2 Intensity)
- COL6A6: (group enriched, 127017243.0 Intensity)
- PROC: (cell type enhanced, 1453238.1 Intensity)
- SCN7A: (group enriched, 796858.8 Intensity)
- FBXO7: (cell type enhanced, 13100404.1 Intensity)
- PRAM1: (cell type enriched, 2854697.4 Intensity)
- MRC1: (group enriched, 134109955.1 Intensity)
- GZMB: (cell type enriched, 39460.4 Intensity)
- ROS1: (cell type enriched, 740903.4 Intensity)
- CTNNA2: (cell type enhanced, 30156541.6 Intensity)
- MAP3K11: (cell type enhanced, 706346.6 Intensity)
- ESAM: (cell type enhanced, 4192990.2 Intensity)
- DAGLB: (group enriched, 4639591.3 Intensity)
- ITGB6: (cell type enhanced, 22343903.3 Intensity)
- IGKV1-6: (cell type enhanced, 5851176.4 Intensity)
- IGHV2-5: (cell type enriched, 146210.7 Intensity)
- ING4: (cell type enhanced, 335967.1 Intensity)
- MSL2: (cell type enhanced, 720448.3 Intensity)
- FGA: (cell type enhanced, 801939120.1 Intensity)
- PTTG1IP (PTTG1 interacting protein): (group enriched, 3081306.7 Intensity)
- EHD2 (EH domain containing 2): (group enriched, 303979787.1 Intensity)
- RAD17: (cell type enhanced, 1394823.0 Intensity)
- P2RX4: (cell type enhanced, 1637051.6 Intensity)
- S100A3: (cell type enriched, 439519.4 Intensity)
- ADGRG6: (group enriched, 8895.2 Intensity)
- CTSE: (cell type enriched, 201227.1 Intensity)
- PLAT: (group enriched, 174625.2 Intensity)
- HGSNAT (heparan-alpha-glucosaminide N-acetyltransferase): (cell type enhanced, 279688.8 Intensity)
- HCFC2: (cell type enhanced, 694227.3 Intensity)
- C6orf47: (cell type enhanced, 6909750.0 Intensity)
- RHOF: (cell type enhanced, 1816443.0 Intensity)
- PLEKHH2: (cell type enhanced, 359868.3 Intensity)
- FTSJ1: (cell type enhanced, 660603.5 Intensity)
- ZDHHC24: (cell type enhanced, 363442.6 Intensity)
- RASSF8: (cell type enhanced, 2334270.5 Intensity)
- APOBEC3B: (group enriched, 84960.3 Intensity)
- ADGRF5: (cell type enhanced, 143947.8 Intensity)
- CABIN1: (cell type enhanced, 676712.9 Intensity)
- RAB11FIP1: (cell type enhanced, 6967619.2 Intensity)
- AGTR2: (cell type enriched, 195544.9 Intensity)
- NHSL2: (group enriched, 1623105.7 Intensity)
- MPHOSPH6: (cell type enhanced, 2339117.5 Intensity)
- VTN: (cell type enhanced, 304407706.3 Intensity)
- IGLV3-19: (group enriched, 1012248.7 Intensity)
- APCS: (group enriched, 367697906.1 Intensity)
- APOC3: (cell type enhanced, 74396803.1 Intensity)
- NCF2: (group enriched, 37661821.5 Intensity)
- CD5L: (cell type enhanced, 11478743.7 Intensity)
- PI4K2B: (cell type enhanced, 1084610.2 Intensity)
- C1GALT1C1: (cell type enhanced, 4720567.9 Intensity)
- TEP1: (cell type enhanced, 3047969.6 Intensity)
- C1QA (complement C1q A chain): (group enriched, 33366299.1 Intensity)
- IGLV1-36: (cell type enriched, 1313460.1 Intensity)
- IRF4: (group enriched, 1667415.5 Intensity)
- ABCA1: (cell type enhanced, 3454019.6 Intensity)
- MAB21L4 (mab-21 like 4): (group enriched, 7888738.5 Intensity)
- ACADL: (cell type enhanced, 43913125.8 Intensity)
- SAMHD1: (cell type enhanced, 415485362.9 Intensity)
- AFAP1L1: (cell type enhanced, 534055.5 Intensity)
- RBP2: (group enriched, 244964.0 Intensity)
- IGLV1-47: (cell type enhanced, 21997330.1 Intensity)
- ACKR1: (group enriched, 524918.5 Intensity)
- LILRA1: (cell type enriched, 197925.8 Intensity)
- DTX4 (deltex E3 ubiquitin ligase 4): (group enriched, 326155.1 Intensity)
- MAGEB18: (cell type enriched, 21765.4 Intensity)
- HOXA5: (cell type enriched, 234061.1 Intensity)
- PROS1: (cell type enriched, 39111086.7 Intensity)
- SERPINA6: (cell type enhanced, 3339902.2 Intensity)
- CDH5: (group enriched, 11964794.2 Intensity)
- CPB2: (cell type enhanced, 5677502.0 Intensity)
- UXS1: (cell type enhanced, 4442134.1 Intensity)
- SVEP1 (sushi, von Willebrand factor type A, EGF and pentraxin domain containing 1): (group enriched, 2195776.6 Intensity)
- ITLN1: (group enriched, 1835951.2 Intensity)
- APOC1: (cell type enhanced, 73208264.4 Intensity)
- C1S: (cell type enhanced, 105618864.2 Intensity)
- SLC35H1: (cell type enhanced, 1390944.4 Intensity)
- IGLV3-10: (cell type enriched, 1735777.4 Intensity)
- CXCL17: (cell type enriched, 120302.3 Intensity)
- PRG4: (cell type enhanced, 1488148.6 Intensity)
- ARHGEF10: (cell type enhanced, 712166.8 Intensity)
- ATP13A4: (group enriched, 134400.5 Intensity)
- YOD1: (group enriched, 1520919.9 Intensity)
- ARAP2: (cell type enhanced, 18802030.0 Intensity)
- NOS2: (cell type enriched, 796118.5 Intensity)
- SPAG17: (group enriched, 4461736.8 Intensity)
- PNPLA2: (cell type enhanced, 5836065.4 Intensity)
- TBX2 (T-box transcription factor 2): (cell type enriched, 2722874.5 Intensity)
- BTN3A3: (cell type enhanced, 5522824.2 Intensity)
- PROSER2 (proline and serine rich 2): (cell type enhanced, 666238.6 Intensity)
- HPR: (cell type enhanced, 3257964.4 Intensity)
- USHBP1: (cell type enhanced, 136353.2 Intensity)
- C8G: (cell type enhanced, 11206951.5 Intensity)
- LAMP3 (lysosome associated membrane protein 3): (cell type enriched, 46145069.4 Intensity)
- MICAL3: (cell type enhanced, 31161613.9 Intensity)
- IGHV1-45: (group enriched, 35490.9 Intensity)
- RPL26L1: (cell type enhanced, 993943.7 Intensity)
- DUOX1: (group enriched, 30343127.1 Intensity)
- HLA-DMA: (cell type enhanced, 2307181.6 Intensity)
- FILIP1: (group enriched, 4734421.7 Intensity)
- ZNF451: (cell type enriched, 2118369.2 Intensity)
- IKBKE (inhibitor of nuclear factor kappa B kinase subunit epsilon): (group enriched, 1775803.8 Intensity)
- ERCC5: (cell type enhanced, 5409164.8 Intensity)
- NDNF: (cell type enriched, 6611627.9 Intensity)
- NAPSA: (cell type enriched, 98842234.5 Intensity)
- SFTPA1: (cell type enriched, 176128.4 Intensity)
- GRHL2: (cell type enhanced, 8845229.1 Intensity)
- HLA-DRB5 (major histocompatibility complex, class II, DR beta 5): (cell type enhanced, 34506775.2 Intensity)
- SHOC1: (cell type enriched, 693681.0 Intensity)
- SLFNL1: (cell type enriched, 21550.3 Intensity)
- NDST1: (cell type enhanced, 1957202.0 Intensity)
- CAV1: (group enriched, 141958133.7 Intensity)
- SLC22A31 (solute carrier family 22 member 31): (cell type enriched, 34192.8 Intensity)
- PXMP4: (cell type enriched, 26793097.3 Intensity)
- VKORC1L1: (cell type enhanced, 3887588.1 Intensity)
- IGLV1-51: (cell type enhanced, 5026433.3 Intensity)
- ITIH3: (cell type enhanced, 2705849.3 Intensity)
- NAALADL2: (cell type enhanced, 872899.4 Intensity)
- UBL3: (cell type enhanced, 4953194.4 Intensity)
- C4A: (cell type enhanced, 770400821.2 Intensity)
- SPRY4: (cell type enriched, 18370.0 Intensity)
- SLC17A5: (cell type enhanced, 2424185.0 Intensity)
- CPN2: (cell type enhanced, 4438966.5 Intensity)
- TMEM163: (cell type enhanced, 10888748.3 Intensity)
- PPBP: (cell type enhanced, 72805008.8 Intensity)
- WWC3: (cell type enhanced, 1614702.9 Intensity)
- TP53I11: (cell type enhanced, 5567730.1 Intensity)
- IGHG1: (cell type enhanced, 1009765144.1 Intensity)
- WDR97: (cell type enriched, 2068258.3 Intensity)
- VILL: (cell type enriched, 358820.7 Intensity)
- MCL1: (group enriched, 33303.1 Intensity)
- LIFR: (cell type enhanced, 262112.6 Intensity)
- S1PR2 (sphingosine-1-phosphate receptor 2): (group enriched, 109802.9 Intensity)
- SOWAHD: (group enriched, 360954.0 Intensity)
- OCLN: (group enriched, 19099114.0 Intensity)
- CFI: (cell type enhanced, 16016521.7 Intensity)
- HBB: (cell type enhanced, 51898779546.7 Intensity)
- ERG28: (cell type enhanced, 24406714.1 Intensity)
- SLC11A1: (cell type enriched, 110350.3 Intensity)
- PTMS: (group enriched, 1936958.3 Intensity)
- RADIL: (cell type enriched, 164764.8 Intensity)
- CPAMD8 (C3 and PZP like alpha-2-macroglobulin domain containing 8): (cell type enhanced, 51560.6 Intensity)
- USP49: (cell type enriched, 313206.2 Intensity)
- VWA2: (group enriched, 1405658.5 Intensity)
- NHSL3 (NHS like 3): (cell type enhanced, 6467988.0 Intensity)
- IGHM: (cell type enhanced, 922825293.0 Intensity)
- TLR8: (group enriched, 1422324.0 Intensity)
- HBZ: (cell type enhanced, 12414761.8 Intensity)
- SLC2A1: (cell type enhanced, 81249790.0 Intensity)
- KRT4 (keratin 4): (group enriched, 4320506.8 Intensity)
- ENTPD1: (cell type enhanced, 9247291.9 Intensity)
- ANXA8L1: (cell type enriched, 99951379.7 Intensity)
- FOXP4: (cell type enhanced, 5053615.6 Intensity)
- SYNC (syncoilin, intermediate filament protein): (group enriched, 1697689.0 Intensity)
- IGHV3-72: (cell type enhanced, 168644.9 Intensity)
- DMRT2: (cell type enriched, 10676033.3 Intensity)
- GYPC: (group enriched, 5311648.2 Intensity)
- CYB5A: (cell type enhanced, 287338759.3 Intensity)
- MOB3A: (group enriched, 14239687.9 Intensity)
- CHI3L2: (cell type enriched, 810563.2 Intensity)
- HLA-DQA1: (group enriched, 3939839.5 Intensity)
- ELAPOR2: (group enriched, 2866887.8 Intensity)
- WWTR1: (cell type enhanced, 608129.3 Intensity)
- ATP11A: (cell type enhanced, 7725059.1 Intensity)
- NTN3: (cell type enriched, 32700.5 Intensity)
- CLIC3: (group enriched, 22718895.6 Intensity)
- LAMC3: (cell type enhanced, 7904466.6 Intensity)
- TMEM51 (transmembrane protein 51): (cell type enriched, 1598599.5 Intensity)
- GBP5: (group enriched, 27471530.4 Intensity)
- MOB1B: (group enriched, 6223478.9 Intensity)
- LANCL3: (group enriched, 141236.8 Intensity)
- GKN2: (cell type enriched, 37978.8 Intensity)
- MAGI3: (cell type enhanced, 1186947.7 Intensity)
- ROR1: (cell type enriched, 374785.7 Intensity)
- CORO2A: (cell type enhanced, 3013894.5 Intensity)
- FBXL14: (cell type enriched, 3067526.3 Intensity)
- TAF13: (group enriched, 350396.3 Intensity)
- SLC35F6: (group enriched, 456979.0 Intensity)
- C4B: (cell type enhanced, 29782414.9 Intensity)
- PCDH12: (cell type enhanced, 60842.8 Intensity)
- VAMP8: (cell type enhanced, 24107230.5 Intensity)
- IGFALS: (cell type enhanced, 20915464.9 Intensity)
- ALOX15B: (group enriched, 5868745.7 Intensity)
- IGHV2-26: (group enriched, 166710.6 Intensity)
- CLEC14A: (group enriched, 434290.5 Intensity)
- SFTPB: (cell type enriched, 47231805.5 Intensity)
- MTNAP1: (cell type enhanced, 498854.7 Intensity)
- TRABD2A: (cell type enhanced, 1893761.1 Intensity)
- APOM: (cell type enhanced, 7347178.2 Intensity)
- LRTOMT (leucine rich transmembrane and O-methyltransferase domain containing): (cell type enhanced, 235194.0 Intensity)
- TCAF1: (cell type enhanced, 10603616.8 Intensity)
- F2 (coagulation factor II, thrombin): (cell type enhanced, 68827551.7 Intensity)
- ARHGAP31: (cell type enhanced, 3371253.9 Intensity)
